Organism: Homo sapiens
Source: DisGeNET, curated associations
Class: Congenital Abnormality

Associated genes (8):
- INSL3 (insulin like 3): score 0.31; CTD; 2 papers
- ATRX (ATRX chromatin remodeler): score 0.30; CTD; 1 papers
- BCL2L1 (BCL2 like 1): score 0.30; CTD; 1 papers
- CASP3 (caspase 3): score 0.30; CTD; 1 papers
- CBL (Cbl proto-oncogene): score 0.30; CTD; 1 papers
- CHRM3 (cholinergic receptor muscarinic 3): score 0.30; CTD; 1 papers
- GPX4 (glutathione peroxidase 4): score 0.30; CTD; 1 papers
- HSD3B2 (hydroxy-delta-5-steroid dehydrogenase, 3 beta- and steroid delta-isomerase 2): score 0.30; CTD; 1 papers

Disease: Abdominal Cryptorchidism
UMLS: C1563730
